# ZNF506

Organism: Homo sapiens
Source: miEAA, NPInter mature

microRNAs (74):
- hsa-miR-548l
- hsa-miR-23b-3p
- hsa-miR-15a-3p
- hsa-miR-188-3p
- hsa-miR-23a-3p
- hsa-miR-664a-3p
- hsa-miR-548i
- hsa-miR-513a-3p
- hsa-miR-559
- hsa-miR-548k
- hsa-miR-600
- hsa-miR-142-3p
- hsa-miR-561-3p
- hsa-miR-374a-3p
- hsa-miR-4288
- hsa-miR-19a-3p
- hsa-miR-548c-3p
- hsa-miR-548b-3p
- hsa-miR-590-3p
- hsa-miR-361-3p
- hsa-miR-589-3p
- hsa-miR-548a-5p
- hsa-miR-548d-3p
- hsa-miR-224-3p
- hsa-miR-126-3p
- hsa-miR-888-3p
- hsa-miR-569
- hsa-miR-587
- hsa-miR-1276
- hsa-miR-2053
- hsa-miR-548j-5p
- hsa-miR-1224-3p
- hsa-miR-200b-3p
- hsa-miR-2052
- hsa-miR-524-3p
- hsa-miR-522-3p
- hsa-miR-4262
- hsa-miR-548w
- hsa-miR-373-3p
- hsa-miR-181c-3p
- hsa-miR-548n
- hsa-miR-181a-3p
- hsa-miR-346
- hsa-miR-593-3p
- hsa-miR-4328
- hsa-miR-2114-3p
- hsa-miR-103a-2-5p
- hsa-miR-181b-5p
- hsa-miR-19b-1-5p
- hsa-miR-19b-2-5p
- hsa-miR-340-3p
- hsa-miR-616-3p
- hsa-miR-107
- hsa-miR-330-3p
- hsa-miR-130a-3p
- hsa-miR-374b-3p
- hsa-miR-323a-3p
- hsa-miR-548h-5p
- hsa-miR-181d-5p
- hsa-miR-200a-3p
- hsa-miR-644a
- hsa-miR-4310
- hsa-miR-3148
- hsa-miR-595
- hsa-miR-96-3p
- hsa-miR-129-2-3p
- hsa-miR-548t-5p
- hsa-miR-520d-3p
- hsa-miR-632
- hsa-miR-653-5p
- hsa-miR-548p
- hsa-miR-654-3p
- hsa-miR-1283
- hsa-miR-655-3p
